Disease: myopathy, lactic acidosis, and sideroblastic anemia
Species: Caenorhabditis elegans
Database: Alliance of Genome Resources disease annotations
Description: A mitochondrial myopathy that is characterized by progressive exercise intolerance manifesting in childhood, onset of sideroblastic anaemia around adolescence, lactic acidaemia, and mitochondrial myopathy.
Identifier: DOID:0080099
Synonyms: HEREDITARY SIDEROBLASTIC ANEMIA WITH MYOPATHY AND LACTIC ACIDOSIS; Mitochondrial myopathy and sideroblastic anemia; MLASA
Parent terms: is a mitochondrial myopathy; is a sideroblastic anemia
Child terms with annotated genes: myopathy, lactic acidosis, and sideroblastic anemia 1 (1); myopathy, lactic acidosis, and sideroblastic anemia 2 (1)
Evidence codes: IEA electronic annotation

Associated genes (1):
- pus-1 (Pseudouridylate synthase 1 homolog;tRNA pseudouridine synthase): implicated via orthology, IEA based on Pus1 (Mmu)

Further genes annotated to more specific terms (1):
yars-2
